Gene set: Sveinsson Chorioretinal Atrophy
Species: Homo sapiens
Database: Harmonizome dataset CTD Gene-Disease Associations
Description: Helicoid peripapillary chorioretinal degeneration is a rare autosomal dominantly inherited chorioretinal degeneration disease, presenting at birth or infancy, characterized by progressive bilateral retinal and choroidal atrophy, appearing as lesions on the optic nerve and peripheral ocular fundus and leading to central vision loss. Congenital anterior polar cataracts are sometimes associated with this disease. (Orphanet Rare Disease Ontology, Orphanet_86813)
Link: http://ctdbase.org/detail.go?type=disease&acc=MESH:C566236
Set type: disease
Association: gene-disease associations by manual literature curation
Measurement: association by literature curation

Genes (1):
TEAD1
